Organism: Drosophila melanogaster
Source: Gene Ontology annotations
Aspect: cellular component
Evidence codes: IBA biological aspect of ancestor; ISS sequence or structural similarity

Genes annotated directly (2):
- Mocs2A (Molybdenum cofactor synthesis 2A): part of, ISS; IBA
- Uba4 (Ubiquitin-like activating enzyme 4): part of, ISS

GO term: molybdopterin adenylyltransferase complex
A heterotetrameric protein complex which adenylates two molecules of the sulfur carrier subunit of the molybdopterin cofactor synthase using ATP as part of molybdopterin cofactor (Moco) biosynthesis. In E. coli the subunits are MoeB and MoaD; in human the subunits are MOCS3 and MOCS2A. Moco biosynthesis and its constituent molecules are evolutionarily conserved.
Identifier: GO:1990133
Synonyms: molybdopterin cofactor (Moco) biosynthesis adenylyltransferase complex; MPT adenylyltransferase complex
Parent terms: is a adenylyltransferase complex; part of cytosol
